# Fibular bowing

Organism: Homo sapiens
Source: DisGeNET, all sources
Class: Anatomical Abnormality

Score 0.1 to 0.3 (9):
- CLCN5 (Cl-/H+ antiporter 5)
- CYP27B1 (cytochrome P450 family 27 subfamily B member 1)
- FGFR3 (fibroblast growth factor receptor 3)
- PHEX (phosphate regulating endopeptidase X-linked)
- PTCH1 (patched 1)
- VDR (vitamin D receptor)
- ASXL3 (ASXL transcriptional regulator 3)
- CYP2R1 (cytochrome P450 family 2 subfamily R member 1)
- SLC34A3 (solute carrier family 34 member 3)

UMLS: C4023801
